Transcription factor: ZNF774 (zinc finger protein 774)
Species: Homo sapiens
Database: ChEA3, GTEx co-expression library
Content: the 300 genes whose expression follows the factor's most closely across GTEx samples

Co-expressed genes (300):
CAP2, TBCE, KCNJ11, JPH1, SPTB, ALPK3, TMEM38B, UBE3A, LRRC47, ANKRD39, ZNF41, DTWD2, TRIM72, USP13, OBSCN, USO1, UBE2D4, EYA4, UBR3, SYPL2, PFKM, PYGM, MYOZ1, ZYG11B, SH3BGR,
MYO18B, PROB1, CUL5, CAND2, C22orf39, TTC33, DCAF6, ASB8, ANKRD23, ADSS1, MYPN, NT5C1A, SLC29A2, RAPSN, PDCD2L, TRDN, CCDC43, ENO3, KBTBD12, MRLN, LINGO4, PHKA1, IP6K3, MNAT1, PHKG1,
PGPEP1L, TMEM38A, DUSP26, TRIM54, KLHL41, CACNG1, RYR1, MIR3936, NIPSNAP2, PCBD2, TNNT1, RPP14, GRSF1, STAC3, PDK2, SMTNL2, KLHL40, PTGES3L, CAV3, POPDC3, MACROD1, RPL3L, SUCLA2, CKM, ASB12,
RWDD2B, JSRP1, UTP11, MAPK12, PCNT, PRKAB2, CHRNB1, PGM1, TMEM233, FEM1A, MYO18A, FHL3, RPUSD4, SLC8A3, PRECSIT, MEF2D, ASB16, SGCA, KLHL30, RNF123, CLIP1, UQCC6, TAF12-DT, LRRC2, CACNA2D1,
BEST3, NAA30, MYL1, MYOT, PACSIN3, CACNG6, ENDOG, BTBD1, PDE4DIP, KPNA1, HMGN3-AS1, RAD23A, ASB2, TMOD4, FKBP3, LBX1, PITX3, COQ8A, SCHIP1, NRAP, OGFOD1, PRKRA, DPF3, SIX4, TCEA3,
ECPAS, ADSL, ART1, CIPC, CACNB1, KPNA3, MIEF2, TTN, ANO5, B3GALNT2, DNAJC24, KCNA7, PYGO1, UBFD1, MIR3936HG, CASQ1, MN1, IDI2, DUSP29, PRKAG3, SRPK3, DUSP13B, CMYA5, TNNI2, NEU3,
RBM24, PHTF2, ITIH6, TBX15, CACNA1S, MYL11, CFL2, RTN2, OPTN, KLHL34, AIMP2, EEF1A2, ACTA1, TNNI1, VWA8, MRPS9, PDHX, GNPAT, C19orf47, CDC37L1, ACTN2, PRKAR2A, PRKN, COPS4, C10orf71,
CNOT4, MAFA, ABLIM2, SNORA31B, EGLN1, LINC01372, SLC22A5, PHKB, MRPS18A, MYBPC1, AFG3L2, SATL1, HJV, GIN1, TMEM201, GTPBP8, LMOD3, PLAA, PKIA, ADCY9, BIN1, RRAGD, ANKRD2, ACVR2B-AS1, CHCHD3,
GFM1, MYOM3, SLC25A12, TOB1-AS1, TXLNB, EPM2A, MIR4458HG, UBAC1, PPP3CB, XTBD1, CHMP1B, FNDC5, TNNT3, MRS2, FAN1, CAVIN4, PPP1R27, BRF2, ASB10, TRIM32, SOX9-AS1, GYS1, RAB12, DDX1, STYXL2,
KPNA4, ABRA, SCN1B, PRKAA2, MYBPC2, FXR2, DNAJA3, MYOM1, TNNC2, LINC01996, PDLIM3, VDAC1, MYOD1, NEB, MYLK2, CFAP61, DDX19A, MTLN, COX10, SNORD116-12, SAR1B, XIRP2, ZNF579, MRPL1, NIPSNAP3B,
NARS2, FXR1, P2RX6, EIF2B3, TMEM143, ART3, MUSTN1, RASA4B, PRSS56, ZNG1B, LRRC20, PDLIM5, LINC01563, FBXL17, CLTCL1, FASTKD5, POLR3E, UCP3, SRL, ATE1, EIF3J, CHRNA10, KCNJ12, FAM78B, FAM185A,
TATDN1, POPDC1-AS1, ATP2A1, ILRUN, TRIM63, VDAC3, AMPD1, AKAP6, ZNF181, SLCO5A1, NDUFAF6, SMTNL1, TADA2B, L2HGDH, PLPP7, E2F6, CDNF, PDE4D, HECTD1, HIF1AN, ASB5, TMOD1, PLA2G4C, IMMP1L, MRPL23-AS1
